Organism: Mus musculus
Source: CellMarker 2.0
Tissue: Cardiac neural crest
Condition: normal

Marker genes (2):
- Slc18a3 (solute carrier family 18 (vesicular monoamine), member 3): experiment (PMID 34569705)
- Th (tyrosine hydroxylase): experiment (PMID 34569705)

Cell type: Neuron, Cardiac neural crest
Cell Ontology: CL:0000540
Papers: Single-cell transcriptomic landscape of cardiac neural crest cell derivatives during development. EMBO reports 2021 (PMID 34569705)
